Organism: Homo sapiens
Source: Orphanet rare diseases and associated genes

Associated genes (1):
- SCN4A (sodium voltage-gated channel alpha subunit 4): disease-causing germline mutation(s), PMID:20301347

Disease: Congenital myasthenic syndrome due to a sodium channel 1.4 defect
Identifier: ORPHA:716881
Parent terms: is a Postsynaptic congenital myasthenic syndrome
